Prostate_Wang06_03genes
Homo sapiens, GeneSigDB

Table 3. Expression of genes that significantly decreased in LNCaP cells in response to R1881 and FSK

Tissue: Prostate
Study organism: Human
Platform: affy_U133Plus2
Source paper: PMID 16751804, Table31

Genes (2):
NAV1, SESN1
